Histone-arginine methyltransferase CARM1 (CARM1)
Therapeutic Target Database, literature-reported target

Gene: CARM1
Synonyms: Protein arginine N-methyltransferase 4; PRMT4; Histonearginine methyltransferase CARM1; Coactivatorassociated arginine methyltransferase 1; Coactivator-associated arginine methyltransferase 1
Class: Methyltransferase
EC number: EC 2.1.1.319
Function: Recruited to promoters upon gene activation together with histone acetyltransferases from EP300/P300 and p160 families, methylates histone H3 at 'Arg-17' (H3R17me), forming mainly asymmetric dimethylarginine (H3R17me2a), leading to activate transcription via chromatin remodeling. During nuclear hormone receptor activation and TCF7L2/TCF4 activation, acts synergically with EP300/P300 and either one of the p160 histone acetyltransferases NCOA1/SRC1, NCOA2/GRIP1 and NCOA3/ACTR or CTNNB1/beta-catenin to activate transcription. During myogenic transcriptional activation, acts together with NCOA3/ACTR as a coactivator for MEF2C. During monocyte inflammatory stimulation, acts together with EP300/P300 as a coactivator for NF-kappa-B. Acts as coactivator for PPARG, promotes adipocyte differentiation and the accumulation of brown fat tissue. Plays a role in the regulation of pre-mRNA alternative splicing by methylation of splicing factors. Also seems to be involved in p53/TP53 transcriptional activation. Methylates EP300/P300, both at 'Arg-2142', which may loosen its interaction with NCOA2/GRIP1, and at 'Arg-580' and 'Arg-604' in the KIX domain, which impairs its interaction with CREB and inhibits CREB-dependent transcriptional activation. Also methylates arginine residues in RNA-binding proteins PABPC1, ELAVL1 and ELAV4, which may affect their mRNA-stabilizing properties and the half-life of their target mRNAs. Methylates (mono- and asymmetric dimethylation) the guanidino nitrogens of arginyl residues in several proteins involved in DNA packaging, transcription regulation, pre-mRNA splicing, and mRNA stability.

Drugs by highest clinical status
Investigative: BMS pyrazole inhibitor 7f (inhibitor); PMID19632837C17f (inhibitor)
